microRNA set: EDEM3
Species: Homo sapiens
Database: miEAA, NPInter mature

microRNAs (102):
- hsa-miR-195-3p
- hsa-miR-329-3p
- hsa-miR-181a-3p
- hsa-miR-643
- hsa-miR-4263
- hsa-miR-181b-5p
- hsa-miR-3529-5p
- hsa-miR-10a-3p
- hsa-miR-3158-3p
- hsa-miR-659-3p
- hsa-miR-26a-1-3p
- hsa-miR-654-3p
- hsa-miR-16-2-3p
- hsa-miR-20b-3p
- hsa-miR-374a-3p
- hsa-miR-3147
- hsa-miR-1302
- hsa-miR-3163
- hsa-miR-337-3p
- hsa-miR-624-3p
- hsa-miR-335-3p
- hsa-miR-548e-3p
- hsa-miR-193b-3p
- hsa-miR-1182
- hsa-miR-3136-5p
- hsa-miR-520h
- hsa-miR-3119
- hsa-miR-409-3p
- hsa-miR-30d-3p
- hsa-miR-381-3p
- hsa-miR-4298
- hsa-miR-582-3p
- hsa-miR-541-3p
- hsa-miR-376b-3p
- hsa-miR-4274
- hsa-miR-199a-3p
- hsa-miR-500a-3p
- hsa-miR-183-3p
- hsa-miR-505-3p
- hsa-miR-29b-2-5p
- hsa-miR-98-5p
- hsa-miR-135a-5p
- hsa-miR-300
- hsa-miR-3180-3p
- hsa-miR-567
- hsa-miR-338-3p
- hsa-miR-376a-3p
- hsa-miR-30a-3p
- hsa-miR-199b-3p
- hsa-miR-1284
- hsa-miR-3167
- hsa-miR-548c-3p
- hsa-miR-545-3p
- hsa-miR-30b-3p
- hsa-miR-374b-3p
- hsa-miR-635
- hsa-miR-1229-3p
- hsa-miR-362-3p
- hsa-miR-142-3p
- hsa-miR-379-3p
- hsa-miR-3170
- hsa-miR-30e-3p
- hsa-miR-345-5p
- hsa-miR-340-3p
- hsa-miR-30c-1-3p
- hsa-miR-3140-3p
- hsa-miR-499a-3p
- hsa-miR-4262
- hsa-miR-889-3p
- hsa-miR-1298-5p
- hsa-miR-27b-3p
- hsa-miR-513a-3p
- hsa-miR-944
- hsa-miR-4312
- hsa-miR-1265
- hsa-miR-4328
- hsa-miR-186-3p
- hsa-miR-590-3p
- hsa-miR-27a-3p
- hsa-miR-498-5p
- hsa-miR-876-3p
- hsa-miR-1208
- hsa-miR-670-3p
- hsa-miR-3065-3p
- hsa-miR-4279
- hsa-miR-4307
- hsa-miR-122-3p
- hsa-miR-135b-3p
- hsa-miR-431-3p
- hsa-miR-4500
- hsa-miR-205-3p
- hsa-miR-181d-5p
- hsa-miR-450b-3p
- hsa-miR-26a-2-3p
- hsa-miR-33a-3p
- hsa-miR-500b-5p
- hsa-miR-520g-3p
- hsa-miR-302a-3p
- hsa-miR-3129-5p
- hsa-miR-568
- hsa-miR-511-5p
- hsa-miR-4458
